Compound: metoclopramide
Species: Homo sapiens
Database: DSigDB
Evidence: approved drug, PubChem bioassay activity

Targets (8):
- ADRA2A (adrenoceptor alpha 2A): IC50 2.721 uM
- CYP1A2 (cytochrome P450 family 1 subfamily A member 2)
- CYP2D6 (cytochrome P450 family 2 subfamily D member 6 (gene/pseudogene)): IC50 0.8 uM
- DRD2 (dopamine receptor D2): IC50 0.127 uM
- DRD3 (dopamine receptor D3): Ki 0.027 uM; IC50 0.2 uM
- HTR2A (5-hydroxytryptamine receptor 2A): IC50 3.675 uM
- HTR2B (5-hydroxytryptamine receptor 2B): IC50 0.63 uM
- HTR2C (5-hydroxytryptamine receptor 2C): IC50 2.383 uM
